KANSL1
Homo sapiens, Harmonizome dataset Pathway Commons Protein-Protein Interactions

KAT8 regulatory NSL complex subunit 1. This gene encodes a nuclear protein that is a subunit of two protein complexes involved with histone acetylation, the MLL1 complex and the NSL1 complex. The corresponding protein in Drosophila interacts with K(lysine) acetyltransferase 8, which is also a subunit of both the MLL1 and NSL1 complexes. [provided by RefSeq, Jun 2012] (NCBI Entrez Gene Database, 284058)

Link: http://www.ncbi.nlm.nih.gov/gene/284058
Set type: interacting protein
Association: protein-protein associations from low-throughput or high-throughput protein-protein interaction data
Measurement: association by data aggregation

Genes (555):
HCFC1, PSMC1, RANGAP1, ZC3HC1, E2F6, TCP1, NUDT21, DISC1, SSUH2, CPSF2, TNFAIP2, KIF4A, AFG2A, RFC3, DDX41, FEN1, KNL1, MATR3, RIF1, DSP, NECAB2, XRN2, ZBTB7C, COPA, ARFIP1,
KIF2C, FERMT1, CDC20, NELFB, ANAPC7, RBM17, PKN2, PLRG1, SMARCD1, H3C2, TUBG1, SRRM1, EHD1, USHBP1, BACC1, PPP2R1A, GEMIN4, HELLS, HDAC1, HOOK2, PRPF6, CCT6A, PRKDC, HUWE1, RFX1,
MAP2K7, UPF1, HSPA6, KPNA2, GOLGA2, WDR5, HSPA5, MPP2, POLR3E, PAK4, MYH9, HNRNPF, MSL2, NIBAN2, PRPF8, PSME3, DNM2, POLD1, PSMC4, RPS6KB2, IPO9, DTYMK, EIF4G2, PELP1, SREK1,
RFC4, NFKB2, PPFIA1, TRAF2, TEX10, TAF7, ABCF1, UBN1, ZNF638, CPSF7, SYMPK, SPTAN1, HSPA12A, CCT8, USP24, CCT7, HLTF, CWC15, BCLAF1, CDC73, RPL31, SPEN, ELF2, SMAD3, ETF1,
CCNB1, ACTL6A, GNB3, NACC1, HIRA, SMARCC2, SENP3, CNOT1, TRIP13, MSL3, SMC1A, GATAD2A, BUB1, RNF32-DT, ARCN1, CSTF3, COPB2, HIC2, CCT3, GMNN, BRD2, CHD8, NCAPH, BZW1, PTBP3,
COPG2, BRD8, SHC1, TARDBP, PSMD2, EXOC2, UBC, PUM1, MDN1, ILF2, OXSR1, TRIM21, PRPF19, PSMD1, ANAPC1, ROCK2, EXOC4, CSE1L, BCAS2, NUP62, ACTR2, TUBGCP4, HBS1L, NONO, EIF2S3,
THRAP3, DIDO1, SNRPA1, THAP1, TPR, SNX12, PLK1, SF3A2, TUBGCP2, MSL1, PRP4K, VPS36, UBE2N, IQGAP1, MVP, CCT2, SEH1L, VPS51, EXOC5, SUGT1, CCT5, ELP1, DDX17, VCL, EEF1A1,
SMARCB1, TANC2, NUF2, PCBP2, GPS2, TPX2, TFIP11, DDB1, ANXA11, MAGEE2, LMO7, POLR1C, DOCK5, DCTN2, UBA5, NSUN5, CNOT10, CALCOCO2, MED4, NUDC, DDX39A, KAT8, DEPDC7, KDM1A, EPS8L2,
HSP90B1, LRRC1, MED16, ERAL1, SNRPA, SF3A3, DDX19B, RPLP0, TMPO, GCN1, SNRPE, PSMD3, BID, ORC2, SIN3A, WDR33, PHGDH, CLASP1, VPS33A, GMPS, CDK9, SRP54, SMC2, HNRNPC, RBM4,
RBBP5, USP10, TAF5L, CDC23, PSMC3, TAF15, NPM1, SMARCA5, PSMD11, RUVBL1, XPO5, COPB1, DYNC1LI1, PPM1D, TWF1, PTBP2, TSG101, PSTPIP2, MAP7, GOLGB1, INTS3, RBM45, EIF3B, NUP93, TRRAP,
HNRNPA2B1, SFI1, MACF1, TIAL1, FANCD2, SNRPD3, ETV6, EIF5B, TAF9, SETX, NF1, MTA3, PTBP1, GTF2I, PLEKHA5, HNRNPH1, EHD4, PNN, RXRB, CAPZA1, NDC80, INO80C, SMC4, KANSL2, NIPBL,
RANBP2, VIM, HSP90AB1, TNPO1, DDX47, MED12L, DOCK8, CDC5L, MRE11, TMOD3, TRAP1, DIAPH1, EIF3I, TUBA4A, SNRNP200, PHF20L1, RUVBL2, SUPT16H, UCHL5, NBN, CTNND1, PARVB, ERCC6L, IPO7, AP1B1,
PELO, HAUS7, CTCF, RALY, CKAP5, DDX5, SCYL2, UBE2M, PRPF31, EPB41L3, EIF2B4, SART1, CAPG, TAF6, KRT15, GTPBP1, EHMT1, BRD7, CNOT3, USO1, HNRNPK, SNRNP40, GEMIN6, TAF4, KHDRBS1,
MED12, DDX39B, DNM1L, VPS33B, PPP1CA, AKAP8, SNAPC4, LAS1L, EPPK1, PARVA, EIF4A2, EIF4A1, RPS13, BTAF1, DDX42, NUP107, GAPDH, TUBB, STAT3, TRIM28, KMT2A, MELK, PSMD12, EFTUD2, SMC3,
AHNAK, LRWD1, STK24, ARHGEF1, EXOSC10, EXOC1, PICALM, CTNNA1, YWHAE, FASN, IPO5, EIF2D, H4C6, MYBBP1A, TUBB4B, PHF20, ECT2, CHERP, RFC2, RACGAP1, CPSF3, SRSF4, BAZ1A, ARID1A, TBL1XR1,
SRP68, STAG2, SMCHD1, ANXA7, FUS, KANSL3, PCNT, EIF4A3, PSMC2, YLPM1, RTCB, ADNP, GSDME, MAD1L1, CCDC85B, DMAP1, PLEC, INTS6, FHOD1, PFKM, EIF3G, RFC5, SF3B3, NRG1, MYO15B,
NCOR1, SRSF1, BRD4, HSP90AA1, ANLN, CDKN2AIP, SFPQ, GTF3C5, SNRPD1, PRCC, HIP1R, SMN2, GTF3C2, SCRIB, RNF2, INTS1, MGA, DDX3X, PCBP1, HDAC2, ANAPC2, NAT10, ASH2L, SEC24C, ARGLU1,
ACTB, EXOC7, TUBA1C, NUP155, RNF130, WDR18, RBM7, HSPD1, PSMD13, UNC45A, CNOT12, HDLBP, WRNIP1, LMNA, PSMC6, POLR3D, CARD10, SRSF7, DYNC1LI2, RNF17, ACTR1A, DNAJA1, SMARCAD1, HNRNPM, SUMO1,
UBL4A, YEATS4, CLINT1, ERCC1, MAP2K4, SF3B2, KIF21A, SEPTIN9, ITPK1, LIMS1, SF3B1, CHEK1, RPL13, KMT2B, CHD1L, PARP1, CUL1, TRMT1L, CDC27, BUB3, EDC4, CEP70, RPS6KA4, U2AF2, DHX8,
MSH6, FANCI, RPL22, FAF1, RPL24, PFKP, RBMX, STAB1, SCAF8, HSPA8, TRUB1, ABCF3, LENG9, ORC3, U2AF1, COPS5, COPG1, RAD50, DDX19A, HSPB1, IFT54, NRF1, ENAH, MCRS1, GULP1,
NSF, SMARCC1, PRPF3, SEC23A, TP53, HNRNPU, ARHGEF2, DYNC1H1, PDLIM7, MDFI, MARK2, SNX2, USP39, RBBP4, TLN1, TUBGCP3, RBM39, SMARCE1, LRRC40, INTS8, UPF2, NINL, NCAPD2, MSH2, RCOR1,
RAD18, CCT4, SF3A1, AURKB, TLN2, SHROOM3, CDC16, MTREX, RFX5, DRG1, SNW1, KIF11, KPNB1, RBBP7, SNRNP70, GNAS, PSMC5, MTA2, RAVER1, UMPS, SRP72, OGT, U2SURP, BUB1B, UBE2S,
SPTBN1, EWSR1, TAF1, DDX6, ELAVL1
